Disease: Mitochondrial Myopathy, Lethal Infantile
Species: Homo sapiens
Database: Rat Genome Database disease ontology annotations
Identifier: DOID:9004212
Synonyms: LIMM
Parent terms: is a mitochondrial myopathy
Evidence codes: EXP inferred from experiment; IAGP association of genotype and phenotype

Genes annotated directly (2):
- MT-TT (mitochondrially encoded tRNA threonine): EXP from CTD
- TRMU (tRNA mitochondrial 2-thiouridylase): IAGP PMID:23625533
